transport across blood-brain barrier (GO:0150104)
Mus musculus, miEAA, GO Annotations indirect mature

microRNAs (1):
- mmu-miR-223-3p
